Phenotype: Two carpal ossification centers present at birth
Species: Homo sapiens
Database: Human Phenotype Ontology gene annotations
Identifier: HP:0006176
Synonyms: Two carpal ossification centres present at birth
Parent terms: is a Abnormality of carpal bone ossification

Genes with this phenotype in their diseases (1):
- GPC3 (glypican 3): Simpson-Golabi-Behmel syndrome type 1 (OMIM:312870)
